microRNA set: neuron death in response to oxidative stress
Species: Homo sapiens
Database: miEAA, miRPathDB GO Biological process mature

microRNAs (7):
hsa-miR-144-3p, hsa-miR-181a-5p, hsa-miR-223-3p, hsa-miR-27a-3p, hsa-miR-29b-3p, hsa-miR-34a-5p, hsa-miR-6826-5p
